sterol 3-beta-glucosyltransferase activity
Dictyostelium discoideum, Gene Ontology annotations

Catalysis of the reaction: UDP-glucose + a sterol = UDP + an O-glucosylsterol.

Identifier: GO:0016906
Synonyms: sterol glucosyltransferase activity; sterol:UDPG glucosyltransferase activity; UDP-glucose:sterol glucosyltransferase activity; UDPG:sterol glucosyltransferase activity
Parent terms: is a UDP-glucosyltransferase activity
Aspect: molecular function
Evidence codes: IBA biological aspect of ancestor; IDA direct assay; IEA electronic annotation

Genes annotated directly (4):
- ugt3 (hypothetical protein): enables, IBA; IEA
- DDB_G0268184 (hypothetical protein): enables, IBA
- ugt52 (FYVE-type zinc finger-containing protein): enables, IDA PMID:10224056; IEA; IBA
- ugt2 (hypothetical protein): enables, IBA; IEA
